Organism: Homo sapiens
Source: DisGeNET, curated associations
Class: Neoplastic Process

Associated genes (6):
- NF2 (NF2, moesin-ezrin-radixin like (MERLIN) tumor suppressor): score 0.50; CGI; 0 papers
- NF1 (neurofibromin 1): score 0.32; CTD; 1 papers
- AXL (AXL receptor tyrosine kinase): score 0.31; CTD; 1 papers
- WT1 (WT1 transcription factor): score 0.31; CTD; 1 papers
- EED (embryonic ectoderm development): score 0.30; CTD; 1 papers
- SUZ12 (SUZ12 polycomb repressive complex 2 subunit): score 0.30; CTD; 1 papers

Disease: Neurilemmoma
UMLS: C0027809
